PMC4868686 F6
Homo sapiens, Enrichr library PFOCR Pathways 2023

Study: PMC4868686
Set type: genes read from a pathway figure of a published paper
Resource: https://pfocr.wikipathways.org/

Genes (11):
APC, CDH5, LEF1, LRP5, MMP1, MMP1A, MMP2, MMP7, MMP9, PAK1, RAC1
